Organism: Homo sapiens
Source: ChEA3 tissue library, hematopoietic
Content: genes co-expressed with the factor in samples of this tissue

Co-expressed genes (300):
PDGFRL, RP11-47A17.2, KB-1410C5.1, RP11-218C23.1, RP11-776A13.2, RP11-378I6.2, USP17L12, USP17L19, BOD1P2, OR2T7, ELL2P4, AC114812.5, POM121L8P, RP11-719K4.7, CDY3P, TSPY15P, OR5BQ1P, RP1-43O17.1, OR5H2, NTF6G, INS-IGF2, RP1-203C2.4, AE000660.21, RP11-402P6.2, OR4C48P,
RP11-286B5.1, RP11-583F24.3, APLN, CTD-2533K21.3, E2F4P1, GSTA11P, RTL1, RASIP1, AC013467.1, AC255093.1, RCC2P5, OR2AI1P, CTB-161M19.2, CLDN24, CUX2P1, OR7E161P, RP11-89B16.2, RP11-342A23.1, CDH5, SLC25A20P1, RP11-601H16.1, RP11-314N2.2, OR56A4, MRPL35P4, FOXS1,
NAT2, HOXD1, CTD-2105E13.6, RPTN, MYADML2, PCDHGA11, FATE1, AC108059.4, SALL1P1, GRXCR2, OR5BA1P, AC004159.1, BTN1A1, SPATA31D5P, PRDX1, RBM43P1, CCM2L, REXO1L2P, CTBP2P3, PDCD5P1, B3GNT3, FOXA2, RETNLB, NRARP, AC003005.4,
SLC9A3P2, HMGB4, RP11-392A14.9, TMC5, KRT8P35, ARMS2, KLF17P1, AC004066.2, APOBEC3AP1, PRAC2, CHCHD3P1, EXOC3L1, RP11-332G1.1, CTD-3222D19.2, HYAL2, MOGAT2, C19orf48P, LL22NC03-123E1.5, CYP26A1, TIE1, RP11-440D17.6, RP11-107P7.6, RP11-143E21.1, DKKL1P1, SCAND3,
CNTNAP3P2, SOD1P2, ESAM, OR10T1P, RNF212B, AC092638.2, RESP18, TCP10L, LRRC38, RP11-815J4.7, RPS2, HNRNPA1P25, RP11-1137G4.5, SSR1P2, OR8A2P, HMGA1P1, RP11-428P16.2, HMGB1P35, ECSCR, HMGA1, RSL24D1P1, CLDN5, EBF4, RP11-375D13.1, RP5-1059H15.1,
GDF2, CALB1, RP11-701H24.9, AMER1, ZNF514, ANKRD63, AF121897.4, FETUB, CTBP2P2, OR5AC4P, CSKMT, ASB10, U82671.8, CCDC106, CHST1, OR9I1, RPL23AP1, AC112198.1, ME1, LAPTM4B, FOLR1, OR5D3, PPM1F, RP11-423F24.3, AC017083.2,
LONP1, NDUFS7, TSPAN9, ZNF285BP, PRAMEF12, LRP5, ART5, CBARP, CH17-164J11.1, LTBP4, CASK, CDC42EP5, MYO7A, REEP6, TP73, EDN1, OAS3, GDF1, LRIG3, AC138649.1, MYRF, USP17L21, ATP6V1G2, FOXP4, CKB,
RP11-2C24.5, MMRN1, RIOK3P1, UBE2V2P4, ABCA3, OR52B4, MEGF10, MINDY2, FAM43A, KRT8P32, CERS1, SEMA3G, LRP1B, ATP6V1C1, DLX1, FMO4, RAC3, CARF, ENTREP2, VN1R79P, GNMT, SLC22A12, SAMD14, ATP4B, GPC3,
NCAM2, PCDH10, C19orf81, HSPG2, CTC-360G5.8, RP11-313I2.5, PRSS50, SPATA31F3, VARS1, HES1, CAVIN1, EEF2, GJD3, RCOR2, SNHG32, MMP15, OR6Y1, TM4SF18, RP11-583F24.4, OR5BT1P, SREBF2, AMH, ITPKA, ASPNAT, MTSS2,
GBP1P1, RABGGTB, TMUB1, DIAPH1, TUBB8P3, JAG2, TGFB1, PRRC2A, ACVR1C, ENO1, OR55B1P, ISX, OR1N2, ZBED1P1, AC255361.1, DDX3P3, OR2T11, PYCR1, RP11-424C20.2, YDJC, SETP11, CEND1, ALX3, OR1J4, RP11-566K11.2,
PPP1R2P2, CIMAP1D, CMYA5, PACSIN3, OR51T1, GRIN2D, OPLAH, SLC25A39P2, SEPTIN5, VPS37D, ZFP82, CLEC14A, RP11-357K9.2, RP11-805F19.4, RP13-77O11.8, SSX15P, KRT8P7, CDR2L, PAX2, KRT8P3, RASSF10, SLC4A2, EFNB1, RP11-460E7.9, PEX12,
RANBP1, TRIM60P13, TOR4A, OGFOD1P1, RP11-65B7.2, SLC25A1, CCNO, KDR, NOTUM, CCT6P4, VWF, RP11-697E2.9, GUSBP9, SSBP4, TMEM235, ADAMTSL4, KRTAP10-4, CYP4F24P, GIPC3, PDLIM1, CTXN1, AL138706.1, ESM1, VN1R3, RP11-97C18.1

Transcription factor: SOX18 (SRY-box transcription factor 18)
